Compounds and their targets, DGIdb
Organism: Homo sapiens
Each line gives the genes, then the name.

GLP1R (TTD) -> NN-9926
GLP1R (TTD) -> GLP-1
GLP1R (TTD) -> OI338GT
GLP1R (TTD) -> TTP-054
GLP1R (TTD) -> CVX 096
GLP1R (TTD) -> ZYOG1
GLP1R (TTD) -> PF-4603629
GLP1R (TTD) -> LY-2428757
GLP1R (TTD) -> CM3.1-AC100
GLP1R (TTD) -> Bydureon Dual Chamber Pen
GLP1R (TTD) -> OG987SC
GLP1R (TTD, TdgClinicalTrial) -> ORMD-0901
GLP1R (TTD, TdgClinicalTrial) -> GTP-010
GLP1R (TdgClinicalTrial) -> PB1023
GLP1R (TdgClinicalTrial) -> GLP1 AGONIST
GLP1R (TdgClinicalTrial) -> DAC:GLP-1
GLP1R (TdgClinicalTrial) -> GLP
GLP1R (TdgClinicalTrial) -> MKC-253
GLP1R (TdgClinicalTrial) -> ZYD1
GLP1R (TdgClinicalTrial) -> TH0318
GLP1R (TdgClinicalTrial) -> VRS-859
GLP1R (agonist; ChEMBL) -> NLY-01
GLP1R (agonist; ChEMBL, GuideToPharmacology) -> DANUGLIPRON
GLP1R (agonist; ChEMBL, GuideToPharmacology); GIPR (agonist; ChEMBL, GuideToPharmacology) -> TIRZEPATIDE
GLP1R (agonist; ChEMBL, GuideToPharmacology, PharmGKB, TEND, TTD, TdgClinicalTrial) -> LIRAGLUTIDE
GLP1R (agonist; ChEMBL, GuideToPharmacology, PharmGKB, TEND, TTD, TdgClinicalTrial); KCNQ1 (PharmGKB) -> EXENATIDE
GLP1R (agonist; ChEMBL, GuideToPharmacology, TTD) -> SEMAGLUTIDE
GLP1R (agonist; ChEMBL, GuideToPharmacology, TTD) -> LIXISENATIDE
GLP1R (agonist; ChEMBL, TTD) -> EFPEGLENATIDE
GLP1R (agonist; ChEMBL, TTD, TdgClinicalTrial) -> TASPOGLUTIDE
GLP1R (agonist; ChEMBL, TTD, TdgClinicalTrial) -> ALBIGLUTIDE
GLP1R (agonist; GuideToPharmacology) -> GLUCAGON-LIKE PEPTIDE 1-(7-36) AMIDE
GLP1R (agonist; GuideToPharmacology) -> EXENDIN-3
GLP1R (agonist; GuideToPharmacology) -> WB4-24
GLP1R (agonist; GuideToPharmacology) -> [125I]GLP-1-(7-36)-AMIDE
GLP1R (agonist; GuideToPharmacology) -> GLUCAGON-LIKE PEPTIDE 1-(7-37)
GLP1R (agonist; GuideToPharmacology) -> PEPTIDE 5 [PMID: 28562585]
GLP1R (agonist; GuideToPharmacology) -> [125I]GLP-1-(7-37) (HUMAN)
GLP1R (agonist; GuideToPharmacology) -> ORFORGLIPRON
GLP1R (inhibitor; ChEMBL, GuideToPharmacology) -> AVEXITIDE
